Organism: Rattus norvegicus
Source: MSigDB C2, Enrichment Map gene sets
Note: members projected from human orthologs

Genes (20):
Abl1, Atm, Brca1, Cdkn1a, Chek1, Chek2, Gadd45a, Jun, Mapk8, Mdm2, Mre11, Nbn, Nfkb1, Nfkbia, Rad50, Rad51, Rbbp8, Rela, Tp53, Tp73

Pathway: BIOCARTA_ATM_PATHWAY
